Gene set: cellular response to heat (GO:0034605)
Species: Caenorhabditis elegans
Database: WormEnrichr library GO Biological Process 2018
Set type: genes annotated to a Gene Ontology biological process

Genes (12):
- rpb-4 (RNA polymerase Rpb4/RPC9 core domain-containing protein)
- daf-16 (Forkhead box protein O)
- hsf-1 (Heat shock transcription factor hsf-1)
- hsp-3 (Heat shock 70 kDa protein C)
- skn-1 (BZIP domain-containing protein;Protein skinhead-1)
- hsp-4 (Endoplasmic reticulum chaperone BiP homolog;Heat shock 70 kDa protein D)
- hsp-1 (Heat shock protein hsp-1)
- hsp-70 (Heat shock protein 70)
- hsp-6 (Heat shock protein hsp-6)
- hsb-1 (Heat shock factor-binding protein 1)
- stc-1 (Heat shock 70 kDa protein 13)
- F11F1.1 (DUF148 domain-containing protein;SXP/RAL-2 family protein Ani s 5-like cation-binding domain-containing protein)
